Organism: Homo sapiens
Source: Harmonizome dataset HMDB Metabolites of Enzymes
Set type: metabolite
Association: protein-metabolite associations by manual literature curation
Measurement: association by literature curation

Genes (34):
MOGAT3, LIPC, CEL, CETP, LIPG, CD36, LIPE, PLB1, DGAT1, APOB, APOA5, PNLIPRP2, APOE, MOGAT2, SLC27A1, LPL, PNLIP, LIPF, LIPA, MGLL, APOA4, CPT1A, DGAT2, APOA1, APOC3,
MOGAT1, PNLIPRP1, PNPLA4, MTTP, CPT2, P4HB, CPT1B, PNPLA3, CES1

Gene set: TG(22:4(7Z,10Z,13Z,16Z)/20:1(11Z)/18:4(6Z,9Z,12Z,15Z))
Link: http://www.hmdb.ca/metabolites/HMDB54742
